Organism: Caenorhabditis elegans
Source: WormEnrichr library GO Molecular Function AutoRIF Predicted zscore
Set type: genes predicted for the term from their co-expression with genes already linked to it

Genes (200):
aat-5, abts-3, acy-1, acy-2, aex-3, amt-3, apt-9, arcp-1, arrd-17, arrd-6, atln-2, avr-14, bug-1, C03H5.6, C26D10.6, C29H12.6, cab-1, cah-2, cah-6, cal-4, camt-1, ccb-1, cdka-1, cest-19, cha-1,
che-12, ckr-2, clh-2, clip-1, cmk-1, cpna-5, dgk-1, dgk-3, dgk-5, DH11.5, dlk-1, dmsr-1, dmsr-8, dop-1, dop-2, dop-3, dop-5, dyc-1, dyn-1, eat-4, egl-19, egl-2, egl-21, egl-8, exp-2,
F10E7.9, F19C6.3, F20D6.8, F21D12.3, F28E10.1, F32B5.7, F54E4.3, F54G2.1, flp-1, fmil-1, frm-3, frm-8, frpr-9, gar-2, gbb-1, gbb-2, glb-24, glb-25, glc-3, glr-5, gpa-7, gpcp-1, gpr-158, H01G02.3, H10E21.5,
hif-1, ida-1, ilcr-1, inx-1, jip-1, jnk-1, jph-1, K02F2.5, K05F1.6, kcc-2, kcnl-1, kin-1, kin-2, kin-29, klp-4, kvs-3, lec-3, lev-10, lgc-39, lgc-56, lge-1, lim-9, madd-4, marc-5, mec-1,
mfsd-6, mgl-3, mpz-1, nca-2, ncx-4, nep-11, nep-21, nep-26, nhr-1, nlp-14, nlp-8, npr-16, npr-2, npr-3, nrsn-1, nrx-1, nssp-70, olrn-1, pde-1, pde-4, pdf-1, pdfr-1, pghm-1, pitp-1, plc-1,
pll-1, prhg-1, ptl-1, ptp-3, qui-1, rab-3, rbf-1, rga-6, rgs-6, rhgf-1, rimb-1, rpy-1, sad-1, sbt-1, scd-2, seb-3, sem-4, shk-1, shl-1, shw-1, sipa-1, slo-1, slo-2, sng-1, snt-1,
snt-4, sol-1, srsy-2, sto-2, sue-1, syd-1, T12A7.2, T13H5.1, T28D6.4, T28D6.5, tag-180, tax-6, tbc-16, tmc-1, tom-1, tpa-1, trk-1, trp-2, twk-17, twk-2, twk-43, tyra-3, ubc-17, unc-1, unc-10,
unc-103, unc-104, unc-13, unc-14, unc-18, unc-2, unc-25, unc-36, unc-41, unc-43, unc-49, unc-58, unc-64, unc-7, unc-73, unc-77, unc-79, unc-80, unc-9, VM106R.1, W05H12.1, Y54G2A.26, Y73F8A.5, ZC581.9, ZK265.7

Gene set: ion channel activity (GO:0005216)
